Organism: Homo sapiens
Source: miEAA, NPInter mature

microRNAs (49):
- hsa-miR-335-3p
- hsa-miR-410-3p
- hsa-miR-195-3p
- hsa-miR-326
- hsa-miR-580-3p
- hsa-miR-33b-3p
- hsa-miR-3183
- hsa-miR-130a-3p
- hsa-miR-297
- hsa-miR-374a-3p
- hsa-miR-374b-3p
- hsa-miR-1243
- hsa-miR-3116
- hsa-miR-16-1-3p
- hsa-miR-96-3p
- hsa-miR-216a-3p
- hsa-miR-138-2-3p
- hsa-miR-143-3p
- hsa-miR-4251
- hsa-miR-202-3p
- hsa-miR-299-3p
- hsa-miR-219a-2-3p
- hsa-miR-577
- hsa-miR-3163
- hsa-miR-561-3p
- hsa-miR-147b-3p
- hsa-miR-300
- hsa-miR-520h
- hsa-miR-520g-3p
- hsa-miR-301b-3p
- hsa-miR-597-5p
- hsa-miR-381-3p
- hsa-miR-148b-3p
- hsa-miR-130b-3p
- hsa-miR-301a-3p
- hsa-miR-567
- hsa-miR-4328
- hsa-miR-29b-1-5p
- hsa-miR-33a-3p
- hsa-miR-454-3p
- hsa-miR-1261
- hsa-miR-330-3p
- hsa-miR-592
- hsa-miR-148a-3p
- hsa-miR-511-5p
- hsa-miR-3666
- hsa-miR-4295
- hsa-miR-539-5p
- hsa-miR-98-5p

microRNA set: PCNX
